Set: Embryonic stem hES H1 PDB:200035 4plex protein C-1
Species: Homo sapiens
Database: Enrichr library ProteomicsDB 2020
Set type: proteins with high abundance in a cell line or tissue by mass spectrometry
Resource: https://www.proteomicsdb.org/

Genes (1495):
AAAS, AAK1, AASS, ABCC1, ABHD12, ABI2, ACACA, ACAD11, ACP2, ACSS3, ACTR10, ACTR8, ADAM9, ADAMTS1, ADAT1, ADD2, ADD3, ADNP2, AFDN, AFG2B, AGO1, AGO2, AGPAT4, AGPS, AHDC1,
AIDA, AIF1L, AKAP1, AKAP12, AKT3, AKTIP, ALDH1A2, ALDH1L2, ALG11, ALG12, ALG2, ALG6, ALG8, ALKBH8, ALMS1, ALPL, AMBRA1, AMMECR1, ANAPC13, ANAPC2, ANGEL2, ANK2, ANK3, ANKRD11, ANKRD13A,
ANKRD28, ANKRD40, ANKS1A, ANLN, ANO10, ANPEP, ANTXR1, ANTXR2, AP1S1, AP2A1, AP2A2, AP2B1, AP3D1, AP3M1, AP3S1, AP3S2, AP5S1, APBB2, APLP2, APPL2, AQR, ARAP3, ARFGEF1, ARHGAP11A, ARHGAP12,
ARHGAP19, ARHGAP35, ARHGAP39, ARHGAP8, ARHGEF10, ARHGEF40, ARID3B, ARID4A, ARIH1, ARIH2, ARK2N, ARL2BP, ARMC9, ARMCX1, ARMCX2, ARMCX3, ARRB2, ARSA, ARSB, ARSL, ARVCF, AS3MT, ASB3, ASCC3, ASF1A,
ASPH, ASPSCR1, ATF7IP, ATG16L1, ATG2A, ATG4B, ATG4C, ATG5, ATG7, ATP1A3, ATP2B4, ATP2C1, ATP6V0A1, ATP6V0A2, ATP6V1A, ATP6V1C1, ATP6V1D, ATP6V1H, ATP8B3, ATPAF1, ATR, ATRN, ATXN2, AUH, AURKB,
AUTS2, B3GALT6, B3GNT2, B4GALT4, BAG4, BAG6, BARD1, BAZ2A, BBLN, BCAT1, BCKDK, BCL2L12, BCL9, BCOR, BEND3, BET1, BICD1, BIRC5, BLOC1S3, BLTP3B, BMP2K, BOD1, BPHL, BPTF, BRD1,
BRD3, BRIP1, BSDC1, BTBD2, BTD, BUB1B, C12orf57, C17orf75, C1orf198, C1orf50, C1orf52, C2orf69, C3orf38, C5orf15, C5orf22, C6orf120, C6orf132, C8orf33, CABP7, CACNA2D1, CADM1, CALB1, CAMKV, CAMSAP3, CAND2,
CAP2, CARD10, CARS1, CASK, CASKIN2, CASZ1, CBFA2T2, CBS, CC2D1A, CCDC117, CCDC28A, CCDC77, CCDC8, CCDC85C, CCDC88A, CCNB1, CCNDBP1, CCNL2, CCNT2, CD320, CDC20, CDC25C, CDC26, CDC37L1, CDC42BPA,
CDC42BPB, CDC42EP2, CDCA3, CDCA5, CDCA7L, CDH2, CDK18, CDK4, CDK5RAP1, CDKN1A, CDV3, CEBPZ, CECR2, CENPF, CENPH, CENPK, CENPX, CEP55, CEP78, CERCAM, CETN2, CFL2, CGN, CGNL1, CHAF1A,
CHAF1B, CHD4, CHD7, CHD8, CHEK1, CHERP, CHKA, CHPF, CHPF2, CHST14, CINP, CIT, CKAP2, CLCC1, CLINT1, CLK2, CLK3, CLK4, CLN5, CLPTM1, CNN1, CNNM3, CNOT12, CNPY4, COA5,
COBLL1, COG8, COL12A1, COL1A1, COL1A2, COL5A1, COL5A2, COL6A1, COL6A2, COL6A3, COPG2, COPS3, COPZ2, COX16, CPD, CPSF1, CPSF3, CPVL, CRABP1, CRCP, CREBBP, CRMP1, CRTAP, CRYZL1, CSNK1E,
CSNK1G1, CSNK1G3, CSPP1, CSRP2, CTBP2, CTIF, CTNND1, CTPS2, CTTNBP2NL, CUL3, CXADR, CXCL12, CYB5R2, CYBRD1, CYFIP1, CYP20A1, CYP2S1, DAB2, DAB2IP, DAGLB, DAPK1, DAPK3, DCAF11, DCAF16, DCAF7,
DCAKD, DCLK1, DCP1B, DCUN1D3, DDX20, DDX28, DDX47, DDX52, DDX56, DDX59, DECR2, DEGS1, DESI1, DESI2, DFFB, DGCR8, DHFR, DHX29, DHX30, DHX32, DHX33, DHX34, DHX36, DHX57, DIAPH3,
DICER1, DIDO1, DLGAP5, DMXL1, DNAAF10, DNAJB5, DNAJC10, DNAJC16, DNAL1, DNM3, DNMT3A, DNMT3B, DNTTIP2, DOCK1, DOCK4, DOCK5, DOHH, DONSON, DPAGT1, DPH2, DPP4, DPPA4, DPY19L1, DPYSL4, DSCC1,
DST, DYM, DYNC1H1, DYNC1I2, DYNC1LI2, DYNC2H1, DYNLT1, EAPP, ECI2, ECPAS, ECT2, EDEM3, EDIL3, EDRF1, EEA1, EFHD1, EHBP1, EHD2, EHMT1, EHMT2, EIF1B, EIF2AK4, EIF2B2, EIF3L, EIF4EBP2,
ELP2, ENAH, ENDOG, ENG, ENPP1, ENY2, EP300, EP400, EPB41L5, EPC1, EPG5, EPHA1, EPHB4, EPHB6, EPN1, ERBB2, ERCC1, ERCC2, ERCC6L, ERICH1, ERLIN1, ERLIN2, ESCO2, ESPL1, ESRP1,
ESRP2, ESRRA, EVI5, EXOC5, EXOC6B, EXOSC1, EXOSC2, EXOSC3, EXOSC7, EXTL2, EYA3, F3, FAAP100, FADD, FADS1, FADS2, FADS3, FAIM, FAM111A, FAM114A1, FAM169A, FAM193A, FAM8A1, FAP, FARP1,
FARP2, FASTKD2, FBLIM1, FBN1, FBXL12, FBXL18, FBXL20, FBXL6, FBXO11, FBXO2, FBXO21, FBXO38, FBXO44, FBXO9, FCER1G, FCGRT, FDX1, FEM1B, FERMT2, FERRY3, FEZ2, FHIP1A, FHL2, FKBP10, FKBP14,
FKBP7, FKBP9, FLOT1, FLVCR1, FMNL2, FMNL3, FNBP1L, FNDC3B, FOXRED1, FRAS1, FRMD6, FSD1, FSTL1, FUBP3, FUNDC1, FXR1, FZD7, G3BP2, GALNT1, GALNT7, GALT, GAMT, GAP43, GAS6, GCC2,
GCFC2, GDAP1, GDPGP1, GEMIN4, GEMIN5, GFPT2, GGCX, GINS4, GJA1, GLDC, GLG1, GLMN, GLRX5, GMNN, GNA11, GNA14, GNAI1, GNAO1, GNB4, GOLGA5, GOLM1, GOLPH3, GOLPH3L, GORASP1, GOSR2,
GPAT4, GPC4, GPN3, GPNMB, GPR107, GPSM1, GPT2, GPX8, GRB10, GRPEL2, GRSF1, GSE1, GSK3B, GSKIP, GSPT2, GSTT1, GTF2A2, GTF2E1, GTF2F1, GTF2H3, GTF2H4, GTF2IRD1, GTF3C1, GTF3C2, GTF3C4,
GTPBP10, GTPBP8, GUF1, GULP1, GYG2, GYS1, HABP4, HASPIN, HAUS2, HDAC3, HDAC7, HEATR3, HEATR5A, HECTD1, HELLS, HERC4, HIF1AN, HMGCR, HMGCS1, HNRNPLL, HOMER3, HOOK1, HOOK2, HPDL, HPS5,
HSBP1, HSPA13, HSPA2, HSPB6, HSPBP1, HTD2, HYCC1, HYI, IBTK, ID1, IDUA, IER3IP1, IFRD2, IFT20, IFT27, IFT81, IGF2BP2, IGF2R, IGFBP3, IGFBP4, IGFBP5, IGSF8, IKBIP, IL6ST, INA,
INCENP, INSR, IPO11, IPO4, IPO5, IPO8, IQSEC2, IRS1, ISOC2, ITCH, ITFG2, ITGA5, ITGB5, ITGB8, ITM2B, ITM2C, ITSN1, IVNS1ABP, JADE1, JARID2, JMJD1C, KANK1, KANK2, KANSL1, KAT7,
KATNAL1, KBTBD8, KCTD3, KDM1A, KDM2B, KDM5B, KDM6A, KEAP1, KIAA0319L, KIAA2013, KIDINS220, KIF11, KIF1A, KIF1C, KIF20A, KIF23, KIF2C, KIF3C, KIF5A, KIF5C, KIF7, KIFBP, KIRREL1, KLHL11, KLHL22,
KLHL7, KNTC1, KPNA2, KPNA3, KPNA6, KSR1, L1TD1, L2HGDH, LAMA4, LAMB2, LAMC1, LAMTOR2, LAMTOR3, LARP1B, LARP4, LARP6, LAS1L, LATS1, LBH, LCMT1, LDB1, LDLR, LEMD3, LENG8, LETMD1,
LIG3, LIG4, LIMCH1, LIMK2, LIN28A, LIN28B, LMAN2L, LMCD1, LMO7, LMTK2, LOX, LOXL2, LPCAT1, LPP, LRP1, LRPAP1, LRRC41, LRRC8A, LRRK1, LRSAM1, LTN1, LUC7L, LUM, LUZP1, LYPLA2,
LYST, MACF1, MAD2L2, MAGI1, MAK16, MAN2A1, MAN2B2, MANBAL, MANSC1, MAP1A, MAP1B, MAP1S, MAP2K2, MAP3K2, MAP3K4, MAP3K7, MAP4K3, MAP4K4, MAP7D3, MAPK7, MARK2, MAU2, MB21D2, MCFD2, MCMBP,
MCRS1, MCU, MDN1, MEAF6, MED10, MED14, MED18, MED19, MED20, MED22, MED29, MED4, MED9, MELK, MEN1, MEPCE, MEST, METTL1, METTL3, METTL5, MEX3D, MFGE8, MFN2, MGA, MGRN1,
MICAL3, MICALL1, MID1, MID1IP1, MIS18A, MIS18BP1, MLLT11, MLST8, MLX, MME, MMS19, MNAT1, MOV10, MOXD1, MPDZ, MPHOSPH6, MPRIP, MPV17, MRC2, MRPL16, MRPL18, MRPL22, MRPL23, MRPL43, MRPS10,
MRPS18B, MRPS18C, MRPS25, MRPS34, MRPS9, MRS2, MSH2, MSH6, MSMO1, MT-CO1, MT-ND1, MT-ND4, MTA1, MTA3, MTCH1, MTG1, MTMR2, MTMR9, MTO1, MTOR, MTX1, MXRA7, MYADM, MYEF2, MYH10,
N4BP2, NAA16, NAA25, NAA38, NAA40, NACC1, NAE1, NAF1, NANP, NASP, NAT14, NAV1, NCAPD3, NCAPG2, NCDN, NCKAP1, NCOA2, NCS1, NDC80, NDEL1, NDOR1, NDRG3, NDUFA13, NDUFA5, NDUFB1,
NDUFS2, NDUFS5, NECAP1, NEDD4L, NEK4, NFAT5, NFATC2IP, NFRKB, NFYC, NHEJ1, NINJ1, NLN, NLRP2, NMD3, NME3, NME4, NMRK1, NOC4L, NOL9, NOMO1, NOP16, NOPCHAP1, NOS1AP, NOSIP, NOTCH2,
NOTCH3, NPC1, NPLOC4, NPTN, NQO2, NRBP2, NSUN6, NT5DC2, NT5E, NTPCR, NUDT9, NUFIP1, NUMB, NUMBL, NUP133, NUP160, NUP188, NUP85, NUP98, NUS1, NXF1, NXN, OBSL1, OCC1, ODR4,
OGFOD1, OIP5, OR1M1, ORC2, ORC3, ORMDL2, OSBPL10, OSBPL11, OSBPL1A, OSGEPL1, OTUD4, OVCA2, P3H1, P3H3, P3H4, P4HA2, PACSIN3, PAIP2, PAIP2B, PAK1, PAK4, PALD1, PAM, PANK1, PAPOLG,
PAPSS2, PARD6B, PARG, PARN, PARP2, PARVA, PATZ1, PAWR, PBLD, PBX1, PBX2, PCGF2, PCMTD1, PCYT1B, PDCD10, PDCL3, PDGFRB, PDHB, PDP1, PDP2, PDPK1, PDPR, PDS5A, PEAK1, PELP1,
PEX1, PEX16, PEX19, PEX5, PEX6, PGM2L1, PGM3, PGPEP1, PHACTR4, PHAF1, PHAX, PHC1, PHF12, PHF21A, PHLDB1, PHLDB2, PHLPP1, PIAS1, PICK1, PIEZO1, PIH1D1, PIK3C2A, PIK3R4, PIP4K2C, PIPOX,
PJA1, PJA2, PKD1, PKD2, PKLR, PKMYT1, PKP4, PLA2G12A, PLAU, PLBD2, PLCB3, PLCD1, PLCD3, PLD3, PLEKHA1, PLEKHA5, PLEKHM2, PLK1, PLXNA2, PLXNA3, PLXNB1, PMS1, PNKP, PNMA1, PODXL,
POFUT2, POFUT4, POGZ, POLA1, POLDIP3, POLE, POLE2, POLI, POLR1F, POLR1G, POLR2A, POLR2C, POLR2D, POLR2F, POLR2H, POLR2M, POLR3A, POLR3E, POLR3G, POLR3H, POLRMT, POMK, POP5, POSTN, POT1,
POU2F1, POU5F1, PPDPF, PPIC, PPIL3, PPM1H, PPOX, PPP1CC, PPP1R8, PPP1R9A, PPP2R5A, PPP2R5C, PPP4R1, PPT2, PPWD1, PRDM10, PREP, PRKAB1, PRKAB2, PRKAG1, PRKAR1B, PRKCI, PRMT7, PROM1, PRPF38A,
PRPSAP1, PRR12, PRSS23, PRSS8, PSMD12, PSME4, PSRC1, PTAR1, PTDSS2, PTGR1, PTK7, PTOV1, PTP4A1, PTPN12, PTPN23, PTPN9, PTRH2, PUM1, PUS3, PUS7, PUSL1, PWP1, PWP2, PXDN, PXK,
PXN, QKI, QSER1, RAB11FIP5, RAB13, RAB17, RAB33B, RAB34, RAB3B, RAB4A, RAI14, RANBP6, RANGRF, RAP1GDS1, RAPH1, RASAL2, RB1CC1, RBM15B, RBM26, RBM27, RBM5, RBMS1, RBMS2, RBPJ, RBPMS,
RBPMS2, RC3H1, RCE1, RCHY1, RCL1, RCN2, RCN3, RCOR2, RECQL4, REEP3, REPIN1, REST, REXO2, RFK, RFX1, RFXANK, RGL2, RHBDF2, RHOB, RHOT1, RIC8A, RICTOR, RIF1, RILPL1, RIN2,
RINT1, RIPK2, RIT1, RMND5A, RND3, RNF126, RNF138, RNF149, RNF170, RNF185, RNF2, RNF214, RNF41, ROBO1, ROMO1, ROR1, RPF1, RPP14, RPP30, RPP40, RPRD1A, RPS4Y1, RPUSD2, RRAS, RRAS2,
RREB1, RRM2B, RRP12, RRP1B, RRP7A, RSAD1, RSF1, RUFY2, RYBP, SACK1D, SACS, SALL2, SALL4, SAMD4B, SASH1, SAV1, SCAF8, SCFD2, SCRN1, SCYL2, SDR39U1, SEC23A, SEC24B, SEC24D, SELENOI,
SELENOK, SELENOM, SELENON, SELENOO, SEMA4B, SEMA4C, SENP2, SENP3, SENP6, SEPTIN10, SERINC3, SERINC5, SERPINB2, SESTD1, SF3B1, SFRP1, SFRP2, SGPL1, SH2D3A, SH3D19, SH3PXD2B, SHKBP1, SHPK, SHQ1, SHROOM2,
SHROOM3, SIGMAR1, SIK2, SIN3B, SIRT1, SIX5, SKA1, SKA3, SKIC2, SKIC8, SKP2, SLAIN1, SLC12A4, SLC16A2, SLC25A17, SLC25A24, SLC25A26, SLC25A29, SLC25A32, SLC27A1, SLC27A3, SLC35A3, SLC35B1, SLC38A10, SLC38A2,
SLC38A9, SLC39A10, SLC39A8, SLC5A3, SLC6A6, SLC75A1, SLC7A2, SLC7A6, SLC7A8, SLC9A1, SLC9D1, SMARCA1, SMARCAD1, SMARCC1, SMARCD1, SMG6, SMG8, SMPD2, SMPD4, SMPDL3B, SMS, SMURF2, SMYD3, SNAPC4, SNRNP27,
SNX14, SNX18, SNX21, SNX33, SNX4, SOX2, SPAG5, SPATS2, SPATS2L, SPDL1, SPECC1L, SPIN1, SPPL2B, SPRYD7, SQLE, SRBD1, SREBF2, SRFBP1, SRPK1, SSH1, STAG2, STAM, STARD13, STARD3, STAU2,
STBD1, STC2, STK11, STRN3, STRN4, STX18, STX2, STX6, STXBP1, STXBP3, STXBP4, STXBP6, STYX, SUDS3, SUGT1, SUN1, SUOX, SUPT4H1, SUPT6H, SURF2, SV2A, SYDE1, SYF2, SYNC, SYNJ2,
TAB1, TACC2, TAF10, TAF6L, TAF7, TAGLN, TAOK1, TBC1D13, TBC1D22B, TBCD, TBCEL, TBL3, TBX3, TCF12, TCF25, TDP2, TEFM, TELO2, TENT2, TEPSIN, TEX10, TEX2, TFAP4, TFCP2, TGFB1I1,
THAP12, THOC1, TIA1, TIMM13, TIMM8A, TJAP1, TLCD1, TM9SF3, TM9SF4, TMCO6, TMED2, TMEM106B, TMEM115, TMEM120A, TMEM120B, TMEM126A, TMEM147, TMEM161A, TMEM165, TMEM181, TMEM192, TMEM201, TMEM230, TMEM259, TMEM39A,
TMEM59, TMEM87A, TMEM87B, TMPPE, TMTC3, TMX3, TNFRSF10B, TNFRSF12A, TNPO3, TNRC18, TNRC6B, TNRC6C, TNS1, TOM1, TOM1L2, TONSL, TOP2A, TOR1AIP2, TOR2A, TP53I3, TPCN1, TPRG1L, TPST2, TRAF2, TRAF4,
TRAM1, TRAM2, TRAPPC11, TRERF1, TRIM11, TRIM22, TRIM24, TRIM27, TRIM5, TRIM59, TRIM65, TRIM71, TRIOBP, TRIP4, TRMT1, TRMT11, TRMT13, TRPC4AP, TRUB1, TSEN15, TSG101, TSLIG3A, TSPAN3, TSPAN4, TSPYL1,
TSR3, TSSC4, TTC17, TTC19, TTC21B, TTC27, TTC4, TTC5, TTF1, TTI1, TTK, TTL, TUBGCP2, TUT4, TWSG1, TXLNG, TXNDC12, TXNDC15, TYW3, U2SURP, UACA, UBA5, UBAP2, UBE2C, UBE2D2,
UBE2G1, UBE2H, UBE2O, UBE2S, UBE2Z, UBE3D, UBE4A, UBE4B, UBP1, UBR2, UBR4, UBXN6, UCK1, UFD1, UFSP2, UGCG, UGP2, UGT8, UNC119B, UNC13B, UNG, UQCR11, URGCP, UROD, USO1,
USP11, USP19, USP25, USP28, USP33, USP40, USP7, USP9X, UTP20, UTP25, UTRN, UXS1, VAC14, VAMP2, VASN, VCPIP1, VHL, VLDLR, VMP1, VPS11, VPS28, VPS37A, VPS39, VPS41, VPS54,
VPS8, VRTN, VSNL1, WAC, WASF1, WASL, WBP11, WDFY1, WDFY3, WDR4, WDR45, WDR5, WDR6, WDR62, WDR70, WDR82, WDR89, WDTC1, WEE1, WIPF2, WLS, WNK2, WNT5A, WRN, WWC2,
XPO4, XPOT, XPR1, XTBD1, XXYLT1, YAP1, YBX2, YEATS2, YES1, YIPF6, YTHDF3, YY1, ZBTB2, ZC3H3, ZC3H7B, ZCCHC17, ZCCHC3, ZCCHC8, ZDHHC17, ZFAND5, ZFC3H1, ZFP36L2, ZFYVE1, ZFYVE16, ZMYM3,
ZMYM4, ZMYND8, ZNF121, ZNF219, ZNF346, ZNF451, ZNF462, ZNF483, ZNF512B, ZNF532, ZNF593, ZNF618, ZNF644, ZNF691, ZNF787, ZNHIT2, ZRANB2, ZSCAN10, ZWILCH, ZYG11B
